NEK7 (NIMA related kinase 7)
Homo sapiens, KEA3, ARCHS4.coexp library

Content: genes co-expressed with the kinase across public RNA-seq samples

Co-expressed genes (299):
CTIF, TNS1, GREM1, FGF2, MSN, ISY1-RAB43, IQGAP1, LOX, GLS, KCTD20, OXTR, TPM4, THBS1, IGFBP3, TLN1, SAMD4A, TRAM2, CD248, MRC2, KIF13A, MYZAP, TRAM1, KANK2, CAPN2, SEC23A,
GASK1B, DPYD, SH3D19, ATP13A3, TNPO1, ESYT2, PALM2AKAP2, ITGBL1, COPZ2, CALU, ITGAV, RIC1, EMP1, MEGF6, SPCS3, GBE1, FAM20B, ADAM9, JCAD, FHL1, CRTAP, NIBAN1, BTBD1, FGF7, LMAN1,
SEMA3C, FLNA, EMILIN1, CORO1C, FZD4, NPTN, ACO1, AMOTL2, ALPK2, GAS6, ADAMTSL1, MXRA8, FBXL3, ADAM33, EPAS1, ANTXR2, RECK, PCYT1A, LAMA4, PCGF5, ATL3, SLC12A4, TWSG1, NTN4, SEC61A1,
PODN, LOXL2, KIF1C, RAB11FIP5, TWIST2, ITGB5, COL4A2, LRP1, CYTH3, TRIP12, MYO1C, PEAR1, GALNT5, LAMB2, TIMP2, SGCD, PTX3, CHPF2, BMP1, POSTN, COL16A1, EXT1, COL12A1, ATP8B2, FBLN2,
MYO1B, IL6ST, STAG1, ZDHHC20, VCL, COL6A2, KCNK2, MRAS, PDGFRB, TM9SF3, CAVIN1, STRN, CEMIP, LIMA1, CMPK1, SLK, ANO6, GPR176, NEXN, LAMB1, ATP11B, ATP2A2, USP53, COL3A1, EXT2,
MFN2, ITGA5, LNPEP, PICALM, IGFBP7, DNAJC13, WNT5A, LASP1, PLOD2, TPM1, FERMT2, MBNL1, LTBP1, ECM2, PDE1C, EHD2, GNS, AFAP1, UBE3C, ADAMTS1, RAB23, NDST1, PTPN11, EVC, TNFRSF11B,
CALHM5, HEG1, ELN, COL1A1, PSG5, TEAD1, ADAMTS5, COL6A1, PKD2, LAMC1, FAM120A, PRRX1, CLMP, FNDC3B, SCARF2, CDH11, AHNAK, SYDE1, GLIPR1, MMP2, CAV1, GPX8, WNT5B, VASN, KIF5B,
RNF11, ERBIN, FRMD6, THBS2, ACTN1, ITGB1, CCDC80, NID2, ALDH1L2, LMO7, CD151, RHOQ, CKAP4, COL5A2, LTBP2, ANXA6, CCN2, FSTL1, WDR1, DAB2, PTPRM, SH3BP5L, ADAMTS12, EPG5, MKX,
ITGA11, ABI3BP, ACTR3, SULF1, BPNT2, ASPH, GALNT10, SOCS5, NRP1, OSMR, ATP2B4, SETD7, PXDC1, ADGRA2, TGFBR2, SLIT3, BLTP2, MYL9, HIPK3, DLC1, TPM2, IGF2R, MYOF, GNG12, ZBTB47,
FBLN5, SNX18, ATP8B1, CDC50A, FN1, ANKRD13A, MBD2, MICAL2, SPARC, CALD1, ZFP91, PDLIM5, RCN3, MXRA7, CAST, TGFBI, LAMP1, ABLIM3, NOTCH2, UHMK1, EFEMP2, RAD23B, NCOA4, CREB3L1, NT5E,
FKBP10, STC2, LOXL1, SH3PXD2A, ACTR2, HDLBP, EFR3A, SERPINH1, PDCD1LG2, COL6A3, BGN, LAMA2, COL15A1, FKBP9, CYBRD1, CLIC4, MTPN, COL1A2, CRIM1, ATP10A, KIRREL1, HSPB7, NIBAN2, ANTXR1, TBC1D2B,
VEGFC, FHL2, SLC38A2, SERPINE1, FBN1, TAGLN, SEPTIN11, TRIO, ALCAM, HSPB6, PARVA, MYLK, PXDN, MSRB3, MMP14, SASH1, ADAMTS2, VGLL3, OSBPL8, MYH9, NFE2L1, MFAP5, COL5A1, DDR2
